Organism: Mus musculus
Source: Gene Ontology annotations
Aspect: biological process
Evidence codes: IBA biological aspect of ancestor; IDA direct assay; IEA electronic annotation; IMP mutant phenotype; ISO sequence orthology; ISS sequence or structural similarity

Genes annotated directly (7):
- Cd81 (CD81 antigen): involved in, IMP PMID:23499492; IEA; ISO
- Cmtm3 (CKLF-like MARVEL transmembrane domain containing 3): acts upstream of or within, IDA PMID:15196959
- Foxp1 (forkhead box P1): involved in, ISO
- Nfam1 (Nfat activating molecule with ITAM motif 1): involved in, IEA
- Prkch (protein kinase C, eta): involved in, ISS; IEA; ISO
- Slc39a10 (solute carrier family 39 (zinc transporter), member 10): acts upstream of or within, IMP PMID:25074919
- Stap1 (signal transducing adaptor family member 1): involved in, IBA; IEA; ISO

GO term: positive regulation of B cell receptor signaling pathway
Any process that activates or increases the frequency, rate or extent of signaling pathways initiated by the cross-linking of an antigen receptor on a B cell.
Identifier: GO:0050861
Synonyms: positive regulation of B cell receptor signalling pathway; positive regulation of B lymphocyte receptor signaling pathway; positive regulation of B lymphocyte receptor signalling pathway; positive regulation of B-cell receptor signaling pathway; positive regulation of B-cell receptor signalling pathway; positive regulation of B-lymphocyte receptor signaling pathway
Parent terms: is a regulation of B cell receptor signaling pathway; is a positive regulation of antigen receptor-mediated signaling pathway
Regulates: positively regulates B cell receptor signaling pathway
